OC316
Homo sapiens, Harmonizome dataset DepMap CRISPR Gene Dependency

Serous Ovarian Cancer cell line (Cancer Dependency Map)

Link: https://depmap.org/portal/cell_line/ACH-001145
Set type: cell line
Association: gene-cell line associations by sensitivity of cell line to gene knockdown
Measurement: relative cell proliferation

Genes (408):
UGGT1, KCTD13, SRA1, SEC24D, PCDH18, COMMD10, ACBD4, KPNA7, OR10V1, LCT, AXIN1, TBC1D2, HSPA4, DZANK1, OR4K13, NGF, MYADM, PRKAR2B, ITGAM, SNX14, ST3GAL6, KCTD7, COL8A1, P4HA3, R3HDM1,
ENPP1, SEC23IP, TMEM208, MORC2, PSD4, SKIC3, PHACTR4, CARD10, HORMAD2, TRMU, MYRF, ARID1B, MGAM, TBC1D2B, PRKCI, ACTL9, GPR149, PIPOX, WDR87, FUCA2, SEC23A, MOGS, KSR1, CEP89, ARHGEF26,
CCDC138, DCBLD2, WRN, DQX1, KRT19, CTRL, CRYBA1, HCLS1, OR2C1, RABL3, CD163, KRTAP13-3, PARD3, REV1, OR9I1, CRLF3, ZEB1, SFI1, COMMD9, OR4K15, TEX261, KREMEN1, TMIGD3, CDH2, HEATR6,
TBL2, NQO1, CNTNAP3B, CCDC125, IFT140, HCFC2, MIER3, EEF1E1, ANGPTL8, MYH2, SAFB, BCL10, DRG2, RBFOX2, ANKRD13B, COMMD3, TP53BP1, AMER2, ING1, PAX8, NIPSNAP3A, CHAT, CCL19, MANSC1, GANAB,
DNAJC21, INPP5K, LRIG2, BHLHE40, USP33, CACNB4, RETREG3, LDB3, AP1G2, TOR3A, PARD6B, EZH2, ERBB3, UFSP1, SCML1, HSPA2, CREBBP, FLCN, ADAMTS19, NACC1, RNF151, PLPPR2, ZBTB48, VPS39, COMTD1,
AFP, TP53BP2, FAM3D, FA2H, RGL4, PLPPR4, OR5AU1, UBXN4, PELI3, RALY, DIS3L, ELOVL6, GSTA3, NPHS1, CTAGE1, TPSG1, TTC5, SPATA46, EXTL2, CDH12, IMPG2, VPS37B, GSK3A, PPP3R2, TJP1,
KMT2A, SHMT1, TRO, COMMD5, KRTAP29-1, SGCE, DYM, LYPD6B, INPP4A, JADE1, ALG8, BLM, GPR148, ZNRD2, FOXO3B, ACTR5, TSLIG3C, WASHC2C, DCC, RAPSN, CD53, ITGA1, SPCS1, ATG9A, SELP,
LYG1, IL17F, RXRB, REEP2, SLC25A33, NES, ARMC6, RCAN2, DNAI3, CRISP3, FAM222B, TMEM174, LARGE2, ARHGAP23, SEMA5B, KYNU, FAM163A, LRRC8B, PLA2G4F, TCP10L, ITPR3, GREM1, ITGB1, GABRA3, DDIT4L,
VCAN, PMEL, SBK1, DNAI2, STEEP1, BDH2, TMPRSS12, C5orf63, NOTO, GLUL, DHX34, FBXO9, ABHD11, COLEC12, SNAP25, UNC119, DCAKD, ABCA4, DBI, SMAP1, SCAF4, CALN1, MRPL30, UNC13B, DERL2,
MRPS18C, NSUN3, MMP28, UCHL1, RTN3, OR8K5, DCP2, SLAMF8, COL24A1, QTRT2, ARHGAP29, ARMC10, MTMR4, COMMD7, UBE2G2, VPS26A, WASHC3, ERBB2, NEUROG3, ENAM, PLIN2, TEX22, FMO1, TCEA3, ZIC2,
MYO1H, YWHAG, AVEN, TCF25, TOMM70, CHRNA9, ADAMTS1, PLVAP, PCDHB4, PGGHG, TFAP2D, EED, HECTD1, FLNB, ADAP2, COBLL1, ALG6, ZNF804A, MTCH2, RND2, ZFR2, AUP1, PXN, TMEM167B, RFX6,
UCHL5, GRM8, SPAG17, SNX7, WASHC5, TMEM270, KBTBD4, ELF4, ATPAF2, FBXO11, CSTA, SOWAHA, YPEL4, RAB6B, FASN, HJV, TBX5, P2RY2, RCSD1, CLN6, TNFRSF1A, ALCAM, POMGNT2, GPBP1, TRIR,
CD101, SELENOK, BSN, OR51B5, GIT1, C11orf68, ACACA, PITRM1, FERD3L, CASQ2, HEXIM2, PTPRF, LY75, POLG2, CNNM4, BAZ1B, DPF3, DGKZ, SQOR, XRRA1, ZNF800, RNASE13, HOXC4, THNSL2, TFG,
LUZP2, GZMH, VAMP8, MRPL13, CCDC22, LARP1, CIDEC, PROS1, BRCA2, TMEM126A, GPNMB, GGNBP2, PROCA1, PLEKHA4, DDN, CCNT2, CRISP2, GPR179, XRCC1, GSPT2, SLC17A9, MITD1, PUS10, SLC35A3, RBM15,
FRMPD2, MRPS9, GIGYF1, KRABD5, CRHR2, NR1I3, PDS5A, ANO8, ZFP36L1, MGAT1, LRRN4CL, P2RX1, KPLCE, ASTL, ARMC3, ATP1B1, MANF, GORASP2, NOX4, ZFP91, POLG, DIO1, CSRNP3, CHRM4, PYURF,
CELF1, CRHBP, ACSL3, ZMYND15, NMNAT3, EGR1, WFDC12, PRICKLE1, PDK2, LGALS9C, G6PC2, KRTAP15-1, MEN1, ARHGEF7, GDF11, PPP1R3B, PBX4, TDP2, OR5D16, TSPAN8, NUDT13, FIGLA, APH1B, GUSB, FMN1,
CLEC1A, CAND2, PCDHGA6, RSBN1L, PDZK1, PKN1, SMIM15, TET3
